Organism: Mus musculus
Source: MSigDB 2026.2.Mm, GO molecular function

Members (33):
Ak1 Ak2 Ak3 Ak4 Ak5 Ak6 Ak7 Ak8 Ak9 Cmpk1 Cmpk2 Dtymk Gm17949 Guk1 Ip6k1 Ip6k2 Ip6k3 Itpka Itpkc Nme1 Nme2 Nme3 Nme4 Nme6 Nme7
Nme9 Pals1 Pals2 Pck1 Pmvk Ppip5k1 Ppip5k2 Uap1

Set: GOMF_PHOSPHOTRANSFERASE_ACTIVITY_PHOSPHATE_GROUP_AS_ACCEPTOR
phosphotransferase activity, phosphate group as acceptor
Exact source: GO:0016776
